Factor: Lyl1 (lymphoblastomic leukemia 1)
Organism: Mus musculus
Source: ChIP-Atlas target genes
Method: ChIP-seq peaks within 1 kb of the transcription start site, averaged over public experiments; at most 1,000 genes are listed

Genes ranked by mean peak score (847):
Hhex, Nfe2, Cd276, Sde2, Cbfa2t3, Colq, Laptm5, Spi1, Calr, Rgs18, Lyl1, Calm5, Cdcp2, St6gal1, Rbp2, P2rx1, Vamp8, Cxxc5, F2rl3, Zbtb47, Zfp1, Msh6, Atp8b2, Csf2rb, H2-DMa,
S100a3, Depdc1b, Mpo, Calm4, Tespa1, B9d2, Ptafr, 9930012K11Rik, Fhit, Lims1, Itga2b, Klhl6, Mzb1, Il18rap, Gramd1b, Rabl2, Tax1bp1, Mrpl1, Bank1, Nyx, Cstf2, Or4e2, Mcpt8, Unc13d, Pglyrp1,
Endou, Mapk14, Tlr12, Il16, Ms4a7, Hpn, F2r, Fkbp1a, Fam222b, Sucnr1, Fut7, Spns2, Ppif, Mgat1, Vars1, D17H6S56E-5, Rasal3, Dclre1c, Smim3, Ctla2a, Orc5, Artn, Ppp1r16b, Nlrp1b, Ugt1a6a,
Btla, Klrd1, Gne, Paqr7, Pkd1l2, Spp1, Cd244a, Sypl1, Wdr5, Ripor1, Ifi47, Odad1, Slc15a3, Phf14, Coxfa4, Gpr12, Rasgrp3, Apobec3, Dhrs9, Slc26a11, Sgsh, Slc2a6, Psmb2, Nlrp1a, Slc18a2,
Nipsnap3a, Rabgef1, Pf4, Dhrs11, Grap2, Pstpip1, Cmtm7, Nedd9, F13a1, Csf2rb2, Or6k2, Flot1, Bnc2, Chid1, Atp1a3, Havcr2, Tmem150b, Stag1, Sppl2c, Luzp1, Cd200r4, 6030468B19Rik, Samsn1, Tal1, Abr,
Hnrnpf, Pgls, Rsu1, Taf9, Rad17, Ak6, Ak1, Synj2, Gcnt1, Qrfp, Plvap, Rpl9, Lias, Gvin1, Gvin2, Ppil4, Morc3, Crlf3, Gpam, Emid1, Adss1, Cmah, Mei4, Ubr4, Vps37b,
Ccdc14, Dglucy, Clec4e, Map4k2, Tmem229b, Tysnd1, Adgrg1, Dusp22, Ctla2b, Scamp4, Adat3, Slc66a3, Zfp13, Nwd1, Trem1, Emc7, Itgal, Prkar1a, Cd300c, Asmt, Sting1, Prr13, Ticam2, Ppp1r7, Pask,
Limk1, Sspn, Sytl1, Cyth4, Lect2, Hint3, Rnf166, Ctu2, Slc34a3, Rnase11, Med6, Nup153, Tmem177, Tle6, Nup133, Gp1ba, Csrp1, Pik3ap1, Ldlrad4, Fcgr1, Il4ra, Mgst3, Nelfa, Timm44, Il12a,
Sec14l2, Eef2k, Susd1, Cd69, Rlf, Zfp54, Ppy, Atp6v0a1, Runx3, Brms1, Ski, Ube2h, Igll1, Guf1, Steap3, Vps4a, Zcrb1, Pphln1, Nlrp3, Mbnl1, Polm, Iftap, Mylk3, Dynlt2a2, Dynlt2a3,
Zbp1, Angpt1, Cyp4f18, Rac2, Fancd2, Emc3, Aldh3b1, Cd53, Fam110a, Amz2, Relch, Pign, Rrp1b, Pigv, Oasl1, Mapkapk5, Gm5111, Arid5a, Trpm2, Gck, Crot, Mrpl52, Vsir, Pde8a, Noc4l,
Ddx51, Hnf1b, Haao, Slc29a1, Atp2a3, Dock10, Isca1, Sla2, Neurl3, Senp1, Pfkm, Baz2a, Paip2, Rasal1, Pik3cg, Wdr74, Ube4a, Calhm2, Tcte3, Ermard, Cd300c2, Nfx1, Snrpc, Prkacb, Zfp69,
Il6ra, Usf1, Ermardl2, T2, Armcx3, Clptm1l, Fahd2a, Impdh2, Cpq, Trap1, Prkcz, Slc35e1, Ceacam2, Skic8, Mrpl2, Klc4, Ulbp1, Tnni2, Iqgap2, Ccm2, Slc25a16, I830077J02Rik, Cwc25, Tspan32, Gimap1,
Mrgpra9, Milr1, Lbh, Ermardl1, Myo1f, Ncbp2, Gtf2h3, Eif2b1, Cx3cr1, Ncbp2as2, Matn1, Picalm, Lonp1, Catsperd, Lrrc8b, Smad5, Cd300lb, Ifitm7, Bmerb1, Brd10, Clec2d, Dhrs13, Tnfrsf21, Mmd, Gfi1b,
Dnajc10, Slc45a4, Nup214, Cfp, Stard10, Nfkbiz, Erich1, Ceacam1, Ralbp1, Mcl1, AI467606, Taok3, Pabir1, Poln, Or4k51, Haus3, Pira7, Pira6, Pira4, Pira11, Gm14548, Crisp3, Wdr45b, Tes, Zfp622,
Slc17a4, Prr14, Foxa1, Aim2, Slfn14, Arrb1, Hes6, Ankle2, Atxn7l1, Ulk3, Rffl, Mrm3, Glod4, Ccdc97, Selenoo, Pop4, Niban3, Slc22a8, Hemgn, Dok3, Rrp1, Rhobtb1, Kri1, Prkd2, Il21r,
Prkrip1, Neil1, Pdlim2, Ndufa10, Ms4a6b, Secisbp2, Ninj1, Il1r1, Cd28, Tfap4, Acap1, Hcls1, Tmem39a, Tbrg4, Dimt1, Zfpl1, Cdca5, Msantd2, Mecr, C3ar1, Nfam1, Supv3l1, Rassf2, Sh3bp2, Cpsf1,
Asxl2, Tubgcp6, Rbsn, Pinx1, Zp1, Mettl25, Ccdc59, Hmgxb3, Kcne3, Atg16l1, Ublcp1, Mapk6, Mmadhc, Gtf3c6, Palb2, Mob3a, Dctn5, Exoc2, Rab43, Ago1, Rps24, Lst1, Pafah2, Gle1, Gpr65,
Lmbr1, Actr2, Stab1, Nt5dc1, Mapre2, Ap1g1, Slc35a1, Tlr5, Nos3, Ly6g5b, Haus5, Cox19, Cd82, F2rl2, Chm, Klhdc4, Ppm1f, Zfp623, Dennd1b, Ddx17, Zbtb17, Ablim1, Rassf5, Lat, Rcn1,
Gyg1, Tlr9, Epg5, Gngt2, Abi3, Hspe1, Hspd1, Clec12a, Tsn, Tcirg1, Aoc1, Pbxip1, Pelp1, Or2at4, Lax1, Rab44, Pacsin2, Elp1, Abitram, Snrpb2, Npas4, Tbck, Aimp1, Rdh12, Tbp,
Rmdn3, Irag2, Ncf4, Dusp6, Grcc10, Glt28d2, Ugt1a6b, Ubash3b, Ranbp2, Chmp1b, Sorbs1, Dnajb6, Psma6, Polr3f, Dzank1, Trim16, Tyrobp, E2f8, Depp1, Cnot1, Tex14, Glis3, Tinagl1, Cd33, Rdm1,
Lbp, Abcf2, Ptpn7, Magohb, Itpkb, Asap1, Akap13, Traf3ip3, Itgb2, Asb2, Rpl22, Rbm48, Pex1, Slc39a13, Ehd4, Ehd1, Phactr4, Bfsp2, Akt1, Vwa3b, B3galt5, Sema4a, S100a4, Mcph1, Ddx19b,
Tnfrsf14, Gypc, Atp8b4, Tgif1, Eapp, Cd5, Arap1, Megf9, Dcaf1, Taf1a, Rrm1, Cyba, Ogfrl1, Hes1, Nt5dc3, Epor, Tmem131l, Slc28a2, Fbp2, Ddx27, Lsmem1, Cmklr1, Ass1, 9930111J21Rik2, Sptlc1,
Ambra1, Lpin2, Tfr2, Sap30bp, Recql5, Fhip2a, Slc49a3, Ercc2, Dgkz, Phf5a, Aco2, Ess2, Serpinb6b, Dennd4b, Gp9, Tmbim4, Aatk, Irgc, Snapc5, Spns3, Pcbd1, Lair1, Pld4, Itga4, Tnfsf14,
Ptp4a1, Nkain3, Mbip, Cxcl9, Cactin, Morf4l1, Aebp1, Hmgcll1, Treml2, Pcid2, Cul4a, Otud6b, Galntl5, Mast3, Dhrs3, Cd1d1, Wapl, Mrgpre, Kcnj2, Eif4ebp1, Zbtb5, H4c11, Erln, Exoc3, Sipa1l1,
Apobec4, Plaa, Ocrl, Bloc1s5, Elf2, Vps72, Ap2b1, Mia2, Dnajb12, Cct4, Map7d2, Mul1, Tpp2, Capza2, Rgl2, Tbce, 9930111J21Rik1, Tomm6, Il33, Kxd1, Cdc42ep1, Qtrt2, Nlrx1, Ccdc191, Akt2,
Acad9, Trmt5, Slc38a6, Smndc1, Gtpbp10, Arhgap18, Usp53, Slc35f5, Pheta2, Llph, Ss18l2, Dph1, Cd300lf, AB124611, Trmt10a, Mttp, Gm5431, Ftdc1, Il6, Tbkbp1, Qtgal, Zbtb40, Zfp385a, Rpl23, Gm19774,
Dock8, Aopep, Tnip3, Esyt2, Arl6ip1, Srsf9, Scimp, Arhgap4, Ptpn11, Pira2, Ttyh2, Lnpep, Brd7, Cd200r3, Ost4, Med9, Man1b1, Lrp8, Kdm8, Hexa, Med27, Naa30, H4c12, Tarm1, Cstf1,
Aurka, Arpp21, Nup107, Nat10, Dus2, Ddx28, Tgfbrap1, AI597479, Slitrk2, Exd2, Cnrip1, Ccl3, Shld2, Gpatch3, Glud1, Ucp2, Zbed4, Gm10509, Csnk1g2, Ccs, Ccdc87, Dmpk, Aoah, Arhgap30, Ptpre,
Ect2, Cmtm8, Selplg, Rag1, Pirb, Ctse, Eprs1, Ap5s1, Cd180, Tmem123, Cenpa, Trps1, Idh3b, Setd4, Slc13a2, Adar, Plekha7, Btbd19, Sf3b5, Lsm5, Arrb2, Smpd1, Snrnp200, Cd22, 1810024B03Rik,
Rnf139, Nme1, Unc93b1, Phkg2, BC003965, Nucb1, Jaml, Pira1, Mmp8, Nfat5, Rps29, Slc6a12, Cd300e, Uvssa, Lbr, Hmgxb4, Arhgef3, H4c14, Slc39a3, Snx3, Naip2, Unc119, Erlin2, Card9, Rgs14,
Smim14, Cass4, P2ry14, Alyref2, Tnfsf13, Tatdn2, Faf1, Fbxl18, Tusc1, Sfr1, Tlr4, Rapgef3, Cfc1, Zdhhc3, Pla2g5, Exosc7, Plscr2, Rara, Rps6ka1, Lonp2, Zmat3, Pecam1, Sart3, Prkab1, Iscu,
Rab11a, Myct1, Tatdn3, Nsl1, Dffb, Cep104, Ddx20, Eftud2, Dnaaf19, Crybb1, Rad54l2, Cpped1, Cmas, Pomt1, Smu1, Rsph3a, Mterf1a, Galnt9, Dnajc30, Cnr2, Bud23, B4galt7, Mterf1b, Parl, Icam2,
Kras, Naip5, Slc30a5, Atp1b3, Srrd, Hps4, Acot7, Mrps35, Rtf2, Atg7, Cdc34, Slc28a2b, Cltc, Art4, Pom121, Nup54, Timm17a, Macir, Edn1, Gga1, Sh3gl1, Galnt7, Polg, Robo3, Pds5b,
Lilrb4b, Erg, Pigq, Akap10, Chlsn, Rnf7, Ppie, Tut7, Denr, Cap1, Prkag1, H1f3, Rab33b, Calm3, Mrps15, Dgcr6, Ube2g2, Septin2, Rasa1, Hdlbp, Zc3h18, H3f3b
